Disease: mitochondrial neurogastrointestinal encephalomyopathy
Species: Homo sapiens
Database: GenCC gene-disease validity submissions
Identifier: MONDO:0017575

Genes (4):
- POLG (DNA polymerase gamma, catalytic subunit): supportive (autosomal recessive, Orphanet) PMID:12825077
- RRM2B (ribonucleotide reductase regulatory TP53 inducible subunit M2B): supportive (autosomal recessive, Orphanet) PMID:19667227
- TYMP (thymidine phosphorylase): supportive (autosomal recessive, Orphanet) PMID:21933806
- LIG3 (DNA ligase 3): supportive (autosomal recessive, Orphanet) PMID:33855352
